# positive regulation of T cell costimulation

Organism: Canis lupus familiaris
Source: Gene Ontology annotations
Aspect: biological process
Evidence codes: IEA electronic annotation

Any process that activates or increases the frequency, rate or extent of T cell costimulation.

Genes annotated directly (1):
- CCR7 (C-C motif chemokine receptor 7): involved in, IEA

Identifier: GO:2000525
Synonyms: positive regulation of T cell co-stimulation; positive regulation of T lymphocyte costimulation; positive regulation of T-cell co-stimulation; positive regulation of T-cell costimulation; positive regulation of T-lymphocyte costimulation
Parent terms: is a positive regulation of T cell activation; is a regulation of T cell costimulation
Regulates: positively regulates T cell costimulation
